Organism: Homo sapiens
Source: Harmonizome dataset TISSUES Curated Tissue Protein Expression Evidence Scores
Set type: tissue
Association: protein-tissue associations by integrating evidence from manual literature curation
Measurement: association by literature curation

Genes (8):
CD40 DEPDC1 DSC3 IGFBP7 NANOG STAU2 TGFB1 UPK2

Gene set: urinary bladder cancer cell
Cancer cell of the organ responsible for temporarily holding urine after it leaves the kidneys. (BRENDA Tissue and Enzyme Source Ontology, BTO_0000362)
